Organism: Homo sapiens
Source: Harmonizome
Gene-disease associations sourced from curated repositories, GWAS catalogues, animal models and the scientific literature

MDP1, MYH7, TTN (Distal Myopathy 1)
KDR, LMNA, PDGFRA (Metastatic Childhood Soft Tissue Sarcoma)
GTF2A1L, LHCGR, STON1-GTF2A1L (Luteinizing Hormone Resistance, Female)
PDCD1, SOX11, TGFB1, TNFRSF1A (Fasciitis)
IHH (Acropectorovertebral Dysplasia, F-Form)
ACVRL1, ENG (Tongue Telangiectasia; Telangiectasia (that is, the presence of small dilated superficial blood vessels) of the tongue. (Human Phenotype Ontology, HP_0000227))
CCND1 (Head And Neck Basaloid Carcinoma)
KRT1, KRT10, KRT5 (Ichthyosis Hystrix)
TSC1, TSC2 (Periungual Fibroma)
DCLRE1C, RAG1, RAG2 (Reticuloendotheliosis, Familial, With Eosinophilia)
INPP5K, MYO5A, PIEZO2, SIL1, SRD5A3, TRAPPC9 (Abnormality Of The Cerebellar Vermis; An anomaly of the vermis of cerebellum. (Human Phenotype Ontology, HP_0002334))
CPN1 (Carboxypeptidase N Deficiency)
BGN (Meester-Loeys Syndrome)
FGF2, NGFR (Defect Of Articular Cartilage)
HLA-A (Lumbar Meningomyelocele)
HBB (Sickle Cell-Hemoglobin O Arab Disease)
EGFR (Neutrophilic Folliculitis)
GJA1 (Crisscross Heart)
ENPP1, ESR1 (Dentofacial Deformities)
COL2A1 (Acute Mastoiditis)
DHTKD1 (Alpha Ketoadipic Aciduria)
KCNH2, KCNQ1, RYR2, SCN5A (Cardiac Channelopathy)
SMUG1 (Igg4-Related Hypophysitis)
LBR, PTH1R (Laryngeal Calcification; Calcification (abnormal deposits of calcium) in the laryngeal tissues. (Human Phenotype Ontology, HP_0008754))
ACE (Allergy To Sting)
FIP1L1, MME, PDGFRA (Marrow Hypercellular)
GNAS, STX16, THRB, TXNRD2 (Thyrotoxicosis Due To Pituitary Thyroid Hormone Resistance)
CCL2, CCL4, CCL4L1, CCL4L2, MIF (Dengue Without Warning Signs)
AUTS2, BCOR, MED12, WDR35 (Fused Teeth; The union of two separately developing tooth germs typically leading to one less tooth than normal in the affected dental arch. (Human Phenotype Ontology, HP_0011090))
MOCS1 (Deficiency Of Aldehyde Oxidase)

Collection: DisGeNET Gene-Disease Associations
